Organism: Danio rerio
Source: Alliance of Genome Resources disease annotations
Evidence codes: IEA electronic annotation

Associated genes (7):
- arid1aa (AT-rich interaction domain 1Aa): implicated via orthology, IEA based on ARID1A (Hsa)
- arid1ab (AT-rich interaction domain 1Ab): implicated via orthology, IEA based on ARID1A (Hsa)
- gata6 (GATA binding protein 6): implicated via orthology, IEA based on GATA6 (Hsa)
- kmt2ca (lysine methyltransferase 2Ca): implicated via orthology, IEA based on KMT2C (Hsa)
- kmt2cb (lysine methyltransferase 2Cb): implicated via orthology, IEA based on KMT2C (Hsa)
- kras (KRas proto-oncogene, GTPase): implicated via orthology, IEA based on KRAS (Hsa)
- prex2 (phosphatidylinositol-3,4,5-trisphosphate-dependent Rac exchange factor 2): implicated via orthology, IEA based on PREX2 (Hsa)

Disease: Klatskin's tumor
An intrahepatic cholangiocarcinoma arising near or at the confluence of the right and left hepatic ducts.
Identifier: DOID:4927
Synonyms: hilar cholangiocarcinoma; hilar cholangiocarcinomas; hilar cholangiocellular carcinoma; Klatskin's tumour; Klatskins tumor; Klatskin tumor
Parent terms: is a intrahepatic cholangiocarcinoma
